Regulator: ORC2 (origin recognition complex subunit 2)
Species: Homo sapiens
Database: RegNetwork

Targets (21):
MCM10, DBF4, RPA1, CDC45, MCM3, CDC5L, MCM7, ORC3, MCM4, CDT1, ORC5, ORC1, RPA2, CDC6, MCM6, CDK2, MCM5, MCM2, ORC6, ORC4, XRCC5
